Organism: Saccharomyces cerevisiae S288C
Source: Gene Ontology annotations
Aspect: biological process
Evidence codes: IMP mutant phenotype

Genes annotated directly (2):
- DEP1 (Rpd3L histone deacetylase complex subunit DEP1): involved in, IMP PMID:8056324
- UME6 (DNA-binding transcriptional regulator UME6): involved in, IMP PMID:8614637

GO term: positive regulation of phosphatidylserine biosynthetic process
Any process that activates or increases the frequency, rate or extent of phosphatidylserine biosynthetic process.
Identifier: GO:1900470
Synonyms: activation of phosphatidylserine anabolism; activation of phosphatidylserine biosynthesis; activation of phosphatidylserine formation; activation of phosphatidylserine synthesis; positive regulation of phosphatidylserine anabolism; positive regulation of phosphatidylserine biosynthesis
Parent terms: is a positive regulation of phospholipid biosynthetic process; is a regulation of phosphatidylserine biosynthetic process
Regulates: positively regulates phosphatidylserine biosynthetic process
